Organism: Danio rerio
Source: Gene Ontology annotations
Aspect: biological process
Evidence codes: ISS sequence or structural similarity

Genes annotated directly (2):
- wdr24 (WD repeat domain 24): involved in, ISS
- rnf8 (ring finger protein 8, E3 ubiquitin protein ligase): involved in, ISS

GO term: protein K6-linked ubiquitination
A protein ubiquitination process in which a polymer of ubiquitin, formed by linkages between lysine residues at position 6 of the ubiquitin monomers, is added to a protein. K6-linked ubiquitination is involved in DNA repair.
Identifier: GO:0085020
Synonyms: protein K6-linked polyubiquitination
Parent terms: is a protein polyubiquitination
